Koolen de Vries syndrome
Danio rerio, Alliance of Genome Resources disease annotations

A syndrome that is characterized by developmental delay, intellectual disability, muscle weakness (hypotonia), epilepsy, distinctive facial features and congenital malformations of the heart, urogenital tract and the central nervous system, and has material basis in either a chromosome 17 (17q21.31) microdeletion or a mutation in the KANSL1-gene.

Identifier: DOID:0050880
Synonyms: 17q21.31 deletion syndrome; 17q21.31 microdeletion syndrome; chromosome 17q21.31 deletion syndrome; Chromosome 17q21.31 Microdeletion Syndrome; KANSL1-related condition; KANSL1-related intellectual disability syndrome
Parent terms: is a autosomal dominant intellectual developmental disorder; is a chromosomal deletion syndrome; is a Multiple Abnormalities
Evidence codes: IEA electronic annotation

Associated genes (2):
- kansl1a (KAT8 regulatory NSL complex subunit 1a): implicated via orthology, IEA based on KANSL1 (Hsa), Kansl1 (Mmu), nsl1 (Dme)
- kansl1b (KAT8 regulatory NSL complex subunit 1b): implicated via orthology, IEA based on KANSL1 (Hsa), Kansl1 (Mmu), nsl1 (Dme)
